# NR4A2 (nuclear receptor subfamily 4 group A member 2)

Organism: Homo sapiens
Source: GTRD 20.06
Method: at least one ChIP-seq meta-cluster of the factor in the promoter, -1000 to +100 bp from the transcription start site

Bound genes (6):
- AP001267.2
- EIF3B (eukaryotic translation initiation factor 3 subunit B)
- ENSG00000262352
- KMT2A (lysine methyltransferase 2A)
- PCGF3 (polycomb group ring finger 3)
- SNX8 (sorting nexin 8)
